Organism: Mus musculus
Source: Mouse Genome Informatics, Mammalian Phenotype annotations of single-gene genotypes

Genes whose perturbation gives this phenotype (4):
- Egfr (epidermal growth factor receptor): Egfr<wa2>/Egfr<wa2> PMID:5142632
- Foxn1 (forkhead box N1): Foxn1<nu>/Foxn1<nu> PMID:2288204
- Tgm3 (transglutaminase 3, E polypeptide): Tgm3<tm1Sjo>/Tgm3<tm1Sjo> PMID:22496784
- Tmem79 (transmembrane protein 79): Tmem79<ma>/Tmem79<ma> PMID:24084074

Phenotype: abnormal hair cortex keratinization
any defect in the formation of the fibrous elements found in the hair cortex comprising acidic (Type I ) and basic (Type II) proteins that give hair such aspects as resilience, and elasticity
Identifier: MP:0009801
Parent terms: is a abnormal hair cortex morphology
